Set: ADVERSE RESPONSE TO LAMOTRIGINE AND PHENYTOIN
Species: Homo sapiens
Database: Enrichr library GWAS Catalog 2025
Set type: genes mapped to variants associated with a trait
Resource: https://www.ebi.ac.uk/gwas

Genes (9):
- ADAMTS20 (ADAM metallopeptidase with thrombospondin type 1 motif 20)
- ADIPOR2 (adiponectin receptor 2)
- ATP6V0D2 (ATPase H+ transporting V0 subunit d2)
- DACH1 (dachshund family transcription factor 1)
- FHIT (fragile histidine triad diadenosine triphosphatase)
- IRF2BPL (interferon regulatory factor 2 binding protein like)
- NELL1 (neural EGFL like 1)
- PRKAR2B (protein kinase cAMP-dependent type II regulatory subunit beta)
- ZNF521 (zinc finger protein 521)
